Organism: Homo sapiens
Source: SignatureDB (Staudt laboratory)

Genes (37):
- MYDGF
- CD38
- CKAP2
- EAF2
- FAM20B
- GGH
- HSP90B1
- IGHA1
- IGHG1
- IGHV1-69
- JCHAIN
- IGKC
- IGKV1D-13
- IGLJ3
- IGLL3P
- IGLL5
- IGLV@
- IGLV1-44
- ITM2C
- IVD
- PCLAF
- KLHL14
- LOC100287723
- LOC100290481
- LOC91316
- LOC96610
- MANF
- MCM2
- MZB1
- NTN3
- PDIA6
- POU2AF1
- RPN2
- SEC11C
- SEL1L3
- SKAP2
- TXNDC5

Gene set: BLOOD MODULE 1 1 PLASMA CELLS
